Organism: Danio rerio
Source: Alliance of Genome Resources disease annotations
Further genes annotated only to more specific terms: 476
Evidence codes: IEA electronic annotation

Associated genes (4):
- ar (androgen receptor): implicated via orthology, IEA based on AR (Hsa)
- ikbkg (inhibitor of nuclear factor kappa B kinase regulatory subunit gamma): implicated via orthology, IEA based on IKBKG (Hsa)
- l1cama (L1 cell adhesion molecule, paralog a): implicated via orthology, IEA based on L1CAM (Hsa)
- l1camb (L1 cell adhesion molecule, paralog b): implicated via orthology, IEA based on L1CAM (Hsa)

Disease: X-linked monogenic disease
A monogenic disease that has material basis in mutations in genes on the X chromosome.
Identifier: DOID:0050735
Synonyms: Genetic Diseases, X Chromosome Linked; X-linked disease; X-linked genetic disease; X-linked inheritance
Parent terms: is a monogenic disease
Child terms with annotated genes: X-linked nonsyndromic deafness (7); Ogden syndrome (1); X-linked hereditary ataxia (3); congenital nonspherocytic hemolytic anemia 1 (1); dilated cardiomyopathy 3C (1); X-linked cleft palate with or without ankyloglossia (1); developmental and epileptic encephalopathy 90 (2); X-linked spermatogenic failure 4 (1); X-linked dominant disease (72); X-linked recessive disease (282); ovarian dysgenesis 2 (1); reducing body myopathy 1B (2); VEXAS syndrome (1); primary ovarian insufficiency 1 (1); cataract 40 (2); retinitis pigmentosa 3 (4); retinitis pigmentosa 2 (2); dilated cardiomyopathy 3B (1); X-linked cone-rod dystrophy 1 (2); X-linked exudative vitreoretinopathy 2 (1); X-linked cardiac valvular dysplasia (1); 46,XY sex reversal 2 (1); X-linked panhypopituitarism (3); TARP syndrome (1); Melnick-Needles syndrome (1); syndromic microphthalmia 13 (2); Abruzzo-Erickson syndrome (1); X-linked reticulate pigmentary disorder (1); Meester-Loeys syndrome (2); congenital bilateral absence of vas deferens (2); X-linked thrombophilia due to factor IX defect (2); McLeod syndrome (1); X-linked retinitis pigmentosa and sinorespiratory infections (2); alpha-thalassemia myelodysplasia syndrome (1); terminal osseous dysplasia (1); corpus callosum agenesis-abnormal genitalia syndrome (2); X-linked lissencephaly 2 (2); X-linked lissencephaly 1 (1); favism (1); Fabry disease (6); androgen insensitivity syndrome (3); combined T cell and B cell immunodeficiency (36); Isolated Noncompaction of the Ventricular Myocardium (23); X-Linked Macular Dystrophy (2); X-Linked Intellectual Developmental Disorders (162); Congenital Heart Defects, X-Linked (1); Epilepsy, X-linked, with or without impaired intellectual development and dysmorphic features (1); ornithine carbamoyltransferase deficiency (2); Choroideremia (1)
